# cell cycle progression in S phase: abnormal

Organism: Saccharomyces cerevisiae S288C
Source: Saccharomyces Genome Database phenotype annotations

Progression of cells through S phase, the part of the mitotic cell cycle where DNA synthesis occurs.

Genes whose perturbation gives this phenotype (40):
- CDC21 (thymidylate synthase): repressible, large-scale survey, accumulation of cells with a DNA content between 1C and 2C indicative of an S phase delay PMID:16943325
- CDC45 (DNA replication initiation factor CDC45): repressible, large-scale survey, accumulation of cells with a DNA content between 1C and 2C indicative of an S phase delay PMID:16943325
- CDC6 (AAA family ATPase CDC6): repressible, large-scale survey, accumulation of cells with a DNA content between 1C and 2C indicative of an S phase delay PMID:16943325
- CDC8 (bifunctional thymidylate/uridylate kinase): repressible, large-scale survey, accumulation of cells with a DNA content between 1C and 2C indicative of an S phase delay PMID:16943325
- CDC9 (DNA ligase (ATP) CDC9): repressible, large-scale survey, accumulation of cells with a DNA content between 1C and 2C indicative of an S phase delay PMID:16943325
- CLB2 (B-type cyclin CLB2): overexpression, classical genetics, see Table S8 for more details PMID:16455487
- CLB5 (B-type cyclin CLB5): overexpression, classical genetics, see Table S8 for more details PMID:16455487
- CSE1 (importin-alpha export receptor): repressible, large-scale survey, accumulation of cells with a DNA content between 1C and 2C indicative of an S phase delay PMID:16943325
- DBF4 (protein serine/threonine kinase activating protein DBF4): repressible, large-scale survey, accumulation of cells with a DNA content between 1C and 2C indicative of an S phase delay PMID:16943325
- DFR1 (dihydrofolate reductase): repressible, large-scale survey, accumulation of cells with a DNA content between 1C and 2C indicative of an S phase delay PMID:16943325
- DPB11 (protein kinase activating protein DPB11): repressible, large-scale survey, accumulation of cells with a DNA content between 1C and 2C indicative of an S phase delay PMID:16943325
- DPB2 (DNA polymerase epsilon noncatalytic subunit): repressible, large-scale survey, accumulation of cells with a DNA content between 1C and 2C indicative of an S phase delay PMID:16943325
- DUT1 (bifunctional dITP/dUTP diphosphatase): repressible, large-scale survey, accumulation of cells with a DNA content between 1C and 2C indicative of an S phase delay PMID:16943325
- ERG26 (sterol-4-alpha-carboxylate 3-dehydrogenase (decarboxylating)): repressible, large-scale survey, accumulation of cells with a DNA content between 1C and 2C indicative of an S phase delay PMID:16943325
- FOL2 (GTP cyclohydrolase I): repressible, large-scale survey, accumulation of cells with a DNA content between 1C and 2C indicative of an S phase delay PMID:16943325
- GYP8 (GTPase-activating protein GYP8): overexpression, classical genetics, see Table S8 for more details PMID:16455487
- MCM5 (MCM DNA helicase complex subunit MCM5): conditional, classical genetics, elevated temperature (37°C) PMID:18660534; reduction of function, classical genetics, elevated temperature (37°C) PMID:18660534
- MCM7 (DNA replication licensing factor MCM7): repressible, large-scale survey, accumulation of cells with a DNA content between 1C and 2C indicative of an S phase delay PMID:16943325
- MSA1 (Msa1p): overexpression, classical genetics, see Table S8 for more details PMID:16455487
- ORC2 (origin recognition complex subunit 2): reduction of function, classical genetics, alpha factor block release, biphasic replication profile; at early time points between 25-30 minutes a greater percentage of mut PMID:35926881
- PEX2 (ubiquitin-protein ligase peroxin 2): overexpression, classical genetics, see Table S8 for more details PMID:16455487
- POL1 (DNA-directed DNA polymerase alpha catalytic subunit POL1): repressible, large-scale survey, accumulation of cells with a DNA content between 1C and 2C indicative of an S phase delay PMID:16943325
- POL12 (DNA-directed DNA polymerase alpha subunit POL12): repressible, large-scale survey, accumulation of cells with a DNA content between 1C and 2C indicative of an S phase delay PMID:16943325
- POL2 (DNA polymerase epsilon catalytic subunit): repressible, large-scale survey, accumulation of cells with a DNA content between 1C and 2C indicative of an S phase delay PMID:16943325
- POL30 (proliferating cell nuclear antigen): repressible, large-scale survey, accumulation of cells with a DNA content between 1C and 2C indicative of an S phase delay PMID:16943325
- POL32 (DNA polymerase delta subunit POL32): overexpression, classical genetics, see Table S8 for more details PMID:16455487
- PRI2 (DNA primase subunit PRI2): repressible, large-scale survey, accumulation of cells with a DNA content between 1C and 2C indicative of an S phase delay PMID:16943325
- PSF1 (DNA replication protein PSF1): repressible, large-scale survey, accumulation of cells with a DNA content between 1C and 2C indicative of an S phase delay PMID:16943325
- PSF2 (DNA replication protein PSF2): repressible, large-scale survey, accumulation of cells with a DNA content between 1C and 2C indicative of an S phase delay PMID:16943325
- RAD3 (TFIIH/NER complex ATP-dependent 5'-3' DNA helicase subunit RAD3): repressible, large-scale survey, accumulation of cells with a DNA content between 1C and 2C indicative of an S phase delay PMID:16943325
- RAT1 (ssRNA exonuclease RAT1): repressible, large-scale survey, accumulation of cells with a DNA content between 1C and 2C indicative of an S phase delay PMID:16943325
- RFC5 (replication factor C subunit 5): conditional, classical genetics, unequal segregation of DNA between mother and daughter cells; fragmented nuclear DNA; elongated spin PMID:8692942
- RRM3 (DNA helicase): overexpression, classical genetics, see Table S8 for more details PMID:16455487
- SEC27 (coatomer subunit beta'): repressible, large-scale survey, accumulation of cells with a DNA content between 1C and 2C indicative of an S phase delay PMID:16943325
- SLD2 (Sld2p): repressible, large-scale survey, accumulation of cells with a DNA content between 1C and 2C indicative of an S phase delay PMID:16943325
- SLD5 (DNA replication protein SLD5): repressible, large-scale survey, accumulation of cells with a DNA content between 1C and 2C indicative of an S phase delay PMID:16943325
- SMC4 (condensin subunit SMC4): repressible, large-scale survey, accumulation of cells with a DNA content between 1C and 2C indicative of an S phase delay PMID:16943325
- STE4 (G protein subunit beta): overexpression, classical genetics, see Table S8 for more details PMID:16455487
- TRS120 (TRAPPII-specific subunit TRS120): repressible, large-scale survey, accumulation of cells with a DNA content between 1C and 2C indicative of an S phase delay PMID:16943325
- YMC1 (organic acid transporter): overexpression, classical genetics, see Table S8 for more details PMID:16455487

Further genes annotated to more specific terms (2):
- RFC2 (replication factor C subunit 2)
- RFC4 (replication factor C subunit 4)

Child terms with annotated genes: cell cycle progression in S phase: abnormal (hydroxyurea) (1); cell cycle progression in S phase: abnormal (methyl methanesulfonate) (1)
